GO term: positive regulation of tumor necrosis factor production
Species: Xenopus laevis
Database: Gene Ontology annotations
Description: Any process that activates or increases the frequency, rate or extent of tumor necrosis factor production.
Identifier: GO:0032760
Synonyms: positive regulation of TNF production; positive regulation of TNF-alpha production; positive regulation of tumor necrosis factor-alpha production; up regulation of tumor necrosis factor production; up-regulation of tumor necrosis factor production; upregulation of tumor necrosis factor production
Parent terms: is a regulation of tumor necrosis factor production; is a positive regulation of tumor necrosis factor superfamily cytokine production
Regulates: positively regulates tumor necrosis factor production
Aspect: biological process
Evidence codes: ISS sequence or structural similarity

Genes annotated directly (1):
- frmd8.L (FERM domain containing 8 L homeolog): acts upstream of or within, ISS
